Compound: camptothecin
Species: Homo sapiens
Database: DSigDB
Evidence: PubChem bioassay activity

Targets (19):
- ATAD5 (ATPase family AAA domain containing 5): Potency 0.4609 uM
- ATXN2 (ataxin 2): Potency 0.01 uM
- CYP1A2 (cytochrome P450 family 1 subfamily A member 2)
- CYP2C19 (cytochrome P450 family 2 subfamily C member 19): Potency 19.9526 uM
- CYP3A4 (cytochrome P450 family 3 subfamily A member 4): Potency 6.3096 uM
- EHMT2 (euchromatic histone lysine methyltransferase 2): Potency 44.6684 uM
- EIF2AK3 (eukaryotic translation initiation factor 2 alpha kinase 3)
- HBB (hemoglobin subunit beta): Potency 1.0 uM
- HIF1A (hypoxia inducible factor 1 subunit alpha): Potency 0.0794 uM
- JAK2 (Janus kinase 2)
- KLF5 (KLF transcription factor 5)
- MTOR (mechanistic target of rapamycin kinase): Potency 0.104 uM
- NFE2L2 (NFE2 like bZIP transcription factor 2): Potency 0.4611 uM; Potency 2.0596 uM
- NOD1 (nucleotide binding oligomerization domain containing 1)
- NOD2 (nucleotide binding oligomerization domain containing 2)
- S1PR3 (sphingosine-1-phosphate receptor 3)
- TDP1 (tyrosyl-DNA phosphodiesterase 1): Potency 0.0184 uM; Potency 0.0335 uM; Potency 0.0376 uM; Potency 0.0794 uM
- THPO (thrombopoietin): Potency 0.1259 uM
- TNF (tumor necrosis factor)
